Organism: Bacillus subtilis 168
Source: iModulonDB, dataset modulome
Method: independent component analysis of an RNA expression compendium
Expression variance explained: 1.66%

Member genes:
- fliG (BSU_16220): flagellar C ring protein [Cell motility]
- fliH (BSU_16230): flagellar assembly protein [Cell motility]
- fliI (BSU_16240): flagellar-specific ATPase [Cell motility]
- fliJ (BSU_16250): flagellar protein required for formation of basal body [Cell motility]
- ylxF (BSU_16260): unknown [Function unknown]
- fliK (BSU_16270): flagellar hook-length control [Cell motility]
- flgD (BSU_16280): flagellar hook cap [Cell motility]
- flgE (BSU_16290): flagellar hook protein [Cell motility]
- swrD (BSU_16299): swarming protein [Cell motility]
- fliL (BSU_16300): flagellar protein required for flagellar formation , membrane protein [Cell motility]
- fliM (BSU_16310): flagellar motor switch protein [Cell motility]
- fliY (BSU_16320): flagellar C ring protein [Cell motility]
- cheY (BSU_16330): two-component response regulator [Signal transduction]
- fliZ (BSU_16340): part of the flagellar type III export apparatus [Cell motility]
- fliP (BSU_16350): part of the flagellar type III export apparatus [Cell motility]
- fliQ (BSU_16360): part of the flagellar type III export apparatus [Cell motility]
- fliR (BSU_16370): part of the flagellar type III export apparatus [Cell motility]
- flhB (BSU_16380): part of the flagellar type III export apparatus [Cell motility]
- flhA (BSU_16390): part of the flagellar type III export apparatus [Cell motility]
- flhF (BSU_16400): signal recognition particle-like GTPase [Cell motility]
- flhG (BSU_16410): GTPase activating protein [Cell cycle control and cell division]
- cheB (BSU_16420): MCP-glutamate methylesterase / two-component response regulator-like [Cell motility]
- cheA (BSU_16430): two-component sensor kinase [Cell motility]
- cheC (BSU_16450): [[protein|2F0495C7EAB81BDB1F3181677C555537BD2A972F]]-P phosphatase [Cell motility]
- cheD (BSU_16460): protein deaminase, [[protein|DC9B5446484E42F46EB2B0541192D7D8B4B3AC8F]] activity modulator [Cell motility]

iModulon: SwrA iModulon
Regulator: SwrA
Category: Lifestyles
Overlap with the known regulon: precision 100%, recall 78%
